Gene set: cardiomyopathy
Species: Homo sapiens
Database: Harmonizome dataset GWASdb SNP-Disease Associations
Description: A group of diseases in which the dominant feature is the involvement of the CARDIAC MUSCLE itself. Cardiomyopathies are classified according to their predominant pathophysiological features (DILATED CARDIOMYOPATHY; HYPERTROPHIC CARDIOMYOPATHY; RESTRICTIVE CARDIOMYOPATHY) or their etiological/pathological factors (CARDIOMYOPATHY, ALCOHOLIC; ENDOCARDIAL FIBROELASTOSIS).. A disease of the heart muscle or myocardium proper. Cardiomyopathies may be classified as either primary or secondary, on the basis of etiology, or on the pathophysiology of the lesion: hypertrophic, dilated, or restrictive. (Experimental Factor Ontology, EFO_0000318)
Link: http://jjwanglab.org/gwasdb/gwasdb2/gwasdb2/go_trait/DOID:0050700
Set type: disease
Association: gene-disease associations by manual GWAS curation
Measurement: genetic association by data aggregation from genome-wide association and other genetic association studies

Genes (75):
AKAP13, HSPB7, BAG3, ZBTB17, RYR1, COL17A1, HCG22, ESRRG, RUNX1, ADD2, LMNTD2, DHX16, RAF1, FGF1, DYNC2H1, RPS6KA1, WWOX, CNKSR3, LDLRAD3, EXT1, PAIP2B, ZNF204P, RBMS3, FBXL18, DYSF,
PHF11, SCN11A, MARCHF1, AKAP6, TDP2, DNAJC7, SHISA9, ARMC2, NCAM2, APCDD1L, CTNNA3, NRP1, KCNB2, CALCR, VWC2L, SCARA3, SOX5, DPYD, EPB41L4A, SLC35F3, MCTP2, SEZ6L, LOC145845, BMERB1, NELL1,
ROBO2, PPP6R1, XDH, CHN2, PPARD, ERBB4, PLCG2, CDHR5, MPZL1, LINC02873, SPATA17, LHFPL3, RASSF8, CDH18, TMEM258, GLRX3, PSORS1C3, DCDC2, COL25A1, KCNIP4, FHIT, LIN7A, FADS2, LOC100507462, SIPA1L1
